# cardiac muscle cell contraction

Organism: Mus musculus
Source: Gene Ontology annotations
Aspect: biological process
Evidence codes: IDA direct assay; IEA electronic annotation; IMP mutant phenotype; ISO sequence orthology; ISS sequence or structural similarity; NAS non-traceable author statement

The actin filament-based process in which cytoplasmic actin filaments slide past one another resulting in contraction of a cardiac muscle cell.

Genes annotated directly (11):
- 3425401B19Rik (RIKEN cDNA 3425401B19 gene): acts upstream of or within, IMP PMID:38950288
- Abcc9 (ATP-binding cassette, sub-family C member 9): acts upstream of or within positive effect, IMP PMID:31575858
- Camk2d (calcium/calmodulin-dependent protein kinase II, delta): involved in, ISO; ISS (occurs in cardiac ventricle) PMID:12676814
- Gsn (gelsolin): involved in, IMP (part of response to muscle stretch) PMID:30568254
- Kcne1 (potassium voltage-gated channel, Isk-related subfamily, member 1): involved in, NAS PMID:25037568
- Kcnq1 (potassium voltage-gated channel, subfamily Q, member 1): involved in, NAS PMID:25037568
- Pik3ca (phosphatidylinositol-4,5-bisphosphate 3-kinase catalytic subunit alpha): involved in, IMP (part of response to muscle stretch) PMID:30568254
- Sgcd (sarcoglycan, delta (dystrophin-associated glycoprotein)): acts upstream of or within, IMP PMID:10481911
- Slc9a1 (solute carrier family 9 (sodium/hydrogen exchanger), member 1): involved in, IEA
- Tnnc1 (troponin C, cardiac/slow skeletal): involved in, IDA PMID:8785301
- Uty (ubiquitously transcribed tetratricopeptide repeat containing, Y-linked): acts upstream of or within, IMP PMID:22192413

Complexes and other annotated entities (1):
- KCNQ1-KCNE1 I(Ks) channel complex: involved in, NAS PMID:25037568

Further genes annotated to more specific terms (31):
Ank2 Cacna1c Cacna1d Cacna2d1 Cacnb2 Cav3 Dlg1 Gja5 Gpd1l Kcna5 Kcnd3 Kcne2 Kcne3 Kcne4 Kcne5 Kcnh2 Kcnj2 Kcnj5 Kcnj8 Kcnn2 Nedd4l Nup155 Pkp2 Ryr2 Scn1a
Scn1b Scn2b Scn3b Scn4b Scn5a Snta1

Identifier: GO:0086003
Parent terms: is a actin-mediated cell contraction; part of cardiac muscle contraction
Child terms with annotated genes: cardiac muscle cell action potential involved in contraction (33)
